skin benign neoplasm
Caenorhabditis elegans, Alliance of Genome Resources disease annotations

A benign proliferation in the skin.

Identifier: DOID:3165
Synonyms: benign neoplasm of skin; benign tumor of skin
Parent terms: is a integumentary system benign neoplasm; is a Skin Neoplasms
Child terms with annotated genes: skin hemangioma (1); hair follicle neoplasm (2); sebaceous gland neoplasm (3); seborrheic keratosis (2); Benign Skin Neoplasms, Epithelial (2)
Evidence codes: IEA electronic annotation

Associated genes (1):
- let-60 (Ras protein let-60): implicated via orthology, IEA based on HRAS (Hsa)

Further genes annotated to more specific terms (9):
ptp-2, mlh-1, cki-2, nex-3, age-1, msh-2, hmp-2, gana-1, clec-224
